Organism: Homo sapiens
Source: ChEA3 tissue library, adipose
Content: genes co-expressed with the factor in samples of this tissue

Co-expressed genes (299):
ZNF564, ZNF816, ARK2N, FAM149B1, TMEM260, TMEM161B, HSPA14, CIBAR1, PRPF18, MED6, SPOPL, EIF2AK3, ALG10, SLC30A5, SUGT1, RP11-113D6.10, OBI1, EDRF1, ZFP90, ZBTB35, ZNF267, ZNF256, WRN, USP3, TMF1,
C3orf38, KIF27, NFATC3, ZNF701, XX-CR54.1, ORC3, ZNF596, ZNF649, SMIM8, THAP9, EAF1, ZNF529, PSPC1, RRN3P2, CREB1, OR2C3, UBXN8, MRPS31, LRRC37BP1, CUL5, SIAH1, ZNF615, RXYLT1, ZNF550, ZNF718,
RP11-295P9.13, RNF2, ZNF57, IFT38, VMA12, IMPA1, ZNF410, PGGT1B, CASP8AP2, ARMH4, FBXL13, EXO5, FAM91A1, CCDC32, MOSMO, ZNF137P, ZNF525, GANC, SEC22B, ZRANB1, CWF19L1, ZNF23, PTEN, OSGEPL1, BBOF1,
KLRA1P, ACBD3, DNAJC27, FUT4, UBE2Q2, CC2D2B, THUMPD3, PPP1R2, NKAPP1, TAOK1, ANKRD18EP, HNRNPU, BMS1P2, PLGLB1, KIZ, TIMM23B, SUGT1P3, RP11-1023L17.1, IFT70A, ALG1L2, SETMAR, ERVK3-1, ZNF614, MTRF1L, AC006116.20,
RP11-43F13.1, PRIM2, PTCHD3P1, ZSCAN32, SERGEF, TTC5, KRT18P31, UCHL3, MTERF1, ZNF154, HAPSTR1, BMS1P22, GUCY2C, BMS1P4, RP11-27I1.4, API5, PRTG, ZNF468, RP11-848P1.9, LCORL, RP11-381O7.3, RBKS, DUSP19, AF011889.5, MCMDC2,
ZNF337, ATP6AP1L, GOLM2, SLC71A3P, RP11-453E17.3, RNASE4, RP11-506B6.7, IFT70B, PKD2L2, RP11-497H16.7, GNRHR, C21orf91, SEPTIN14P19, OR7E12P, MRPS31P4, STX6, TPTE2P5, RP11-495P10.10, RP11-141C7.2, ANKRD18A, MOB1A, NOL10, RPL23AP18, PARG, MALRD1,
AC010547.9, FTCDNL1, LRRC37A15P, ZNF839, SRP54-AS1, HDX, SCAMP1, RP11-815J4.6, CSNK1G1, LRRC7, PARGP1, PZP2P, CIMIP6, TUNAR, DUXAP9, BMS1, LAP3, OR2A1, CSPG4P11, POLR1HASP, ZC3H10, CD99P1, GHRL, RP11-23J9.7, ZBTB1,
RCL1, YTHDF3, TAS2R12P, ZNF790, CALCB, REP15, KCNJ13, SYNJ2BP-COX16, CDYL2, HMGB1P35, ADAM21, RNF32, RP11-15H20.8, RP11-50E11.2, CDC14A, BMS1P17, RP3-449O17.1, RPL23AP64, RP11-111F5.5, AC092835.2, GPN1, AC129778.2, RP11-100G15.12, TSLP, BP-2171C21.2,
CTD-2104P17.1, NSUN3, EIF2S3, CCDC150P1, PRSS51, BMS1P3, RP11-458D21.5, ZNF518A, AC004381.8, TMEM62, WEE2, MISFA, CTD-2547E10.6, RP11-848G14.2, AKR1C8, RP11-697N18.3, CHMP4A, CEP164P1, RP13-33H18.1, GJA9, AASDHPPT, RPL13P6, TMEM231, RP11-119D9.4, ERLEC1P1,
RPL23AP1, RPL23AP53, AC092798.2, ST3GAL1P1, FAM91A3P, SERTAD4BP, INHCAP, STPG4, KRT18P7, CCDC192, CCDC181, RPL23AP11, MCPH1, CDH9, ENPP7P4, AC009120.3, RSU1P3, MS4A15, RP11-403I13.4, ULK4P1, MIPEPP3, AC007283.4, AC007875.2, RP11-33B1.1, GPATCH2L,
RP11-119J18.1, RP11-128B16.5, P2RY1, HSFY2, LDHAL6B, RP11-98J23.2, RPSAP41, BMS1P7, KRT18P60, CPSF1P1, MYOT, RPS10P14, RSU1P2, RP11-231C14.6, PLGLB2, CCDC196, TNFRSF10A, ADAM20P1, PRICKLE2, RP11-65B7.2, PPIEL, ZNF727, GPR79P, RP4-777O23.3, AC130709.1,
RTL1, GLUD1P3, SPTLC1P1, GPR61, CH17-270A2.2, SERPINA15P, RP11-343C2.9, DONSON, RAB28P5, RP11-382B18.5, SDHAP1, ZNF883, RP11-369J21.13, RP11-113C12.4, STRIP1, TTC21B, RP11-1221G12.2, RP11-686G8.1, LINC00674, SMIM2, RP11-467J12.4, RNY4P13, NBPF1, RP11-508N22.9

Transcription factor: ZNF140 (zinc finger protein 140)
